microRNA set: LTV1
Species: Homo sapiens
Database: miEAA, NPInter mature

microRNAs (18):
hsa-miR-106a-3p hsa-miR-106b-3p hsa-miR-1225-3p hsa-miR-125b-5p hsa-miR-142-3p hsa-miR-146b-3p hsa-miR-17-3p hsa-miR-1915-3p hsa-miR-20a-3p hsa-miR-20b-3p hsa-miR-33b-3p hsa-miR-515-3p hsa-miR-519d-3p hsa-miR-519e-3p hsa-miR-526b-3p hsa-miR-675-3p hsa-miR-874-3p hsa-miR-93-3p
